Organism: Caenorhabditis elegans
Source: WormBase anatomy annotations

Genes expressed here (3):
- egl-18 (Putative transcription factor egl-18): WBPaper00004833
- elt-6 (Transcription factor elt-6): WBPaper00004833
- hcp-3 (Histone H3-like centromeric protein hcp-3): uncertain, WBPaper00005281

Structure: ABalaaaarla
embryonic cell
Identifier: WBbt:0006601
Parent terms: is a apoptotic cell; is a embryonic cell
